Organism: Homo sapiens
Source: Harmonizome dataset DrugBank Drug Targets
Set type: drug
Association: protein-drug associations by manual literature curation
Measurement: association by literature curation

Genes (14):
- ARG1 (arginase 1)
- ARG2 (arginase 2)
- GATM (glycine amidinotransferase)
- OAT (ornithine aminotransferase)
- OAZ1 (ornithine decarboxylase antizyme 1)
- OAZ2 (ornithine decarboxylase antizyme 2)
- OAZ3 (ornithine decarboxylase antizyme 3)
- OTC (ornithine transcarbamylase)
- SLC25A15 (solute carrier family 25 member 15)
- SLC25A2 (solute carrier family 25 member 2)
- SLC7A1 (solute carrier family 7 member 1)
- SLC7A2 (solute carrier family 7 member 2)
- SLC7A3 (solute carrier family 7 member 3)
- SLC7A4 (solute carrier family 7 member 4)

Gene list: L-Ornithine
An optically active form of ornithine having L-configuration. (Chemical Entities of Biological Interest Ontology, CHEBI_15729)
Link: http://www.drugbank.ca/drugs/DB00129
